ZNF382 (Homo sapiens): relations recorded in curated interaction databases

ZNF382 interacts with AFDN (BioGRID) [PMID 33961781]; BRAP (IntAct/BioGRID) [PMID 25820252]; CBX1 (BioGRID) [PMID 20682794]; CCDC50 (BioGRID) [PMID 33961781]; GTF2IRD1 (BioGRID) [PMID 33961781]; IPO8 (BioGRID) [PMID 33961781]; TRIM28 (BioGRID/HPRD) [PMID 11154279, 33961781].